Gene group: CAP superfamily
Species: Homo sapiens
Database: HGNC gene groups
Description: The CAP superfamily ( cysteine-rich secretory proteins, antigen 5, and pathogenesis-related 1 proteins (CAP)) is a large superfamily of secreted proteins that are produced by a wide range of organisms, including prokaryotes and non- vertebrate eukaryotes.    Members are most often secreted and have an extracellular endocrine or paracrine function and are involved in processes including the regulation of extracellular matrix and branching morphogenesis, potentially as either proteases or protease inhibitors; in ion channel regulation in fertility ; as tumour suppressor or pro- oncogenic genes in tissues including the prostate ; and in cell-cell adhesion during fertilisation.    The overall protein structural conservation within the CAP superfamily results in fundamentally similar functions for the CAP domain in all members, yet the diversity outside of this core region dramatically alters the target specificity and, thus, the biological consequences. References: PMID:18824526.
Identifier: HGNC group 1356
Child terms with annotated genes: Cysteine rich secretory protein family (CRISP) (3); GLIPR family  (GLIPR) (3); CAP and C-type lectin domain containing (CLEC18) (3)

Members (4):
- PI15 (peptidase inhibitor 15)
- R3HDML (R3H domain containing like)
- PI16 (peptidase inhibitor 16)
- GLIPR2 (GLI pathogenesis related 2)

Further genes annotated to more specific terms (9):
GLIPR1L2, GLIPR1L1, CRISP2, CLEC18B, CLEC18A, CRISP1, CLEC18C, GLIPR1, CRISP3
